Relations of Homo sapiens GPR15LG in MSigDB transcription factor motif sets, through Pathway Commons

GPR15LG has its expression controlled by MAZ.